GO term: RQC-trigger complex
Species: Gallus gallus
Database: Gene Ontology annotations
Description: A ribosome disassembly complex which dissociates stalled ribsome subunits as part of the ribosome quality control pathway. RQT complex is composed of a RNA helicase-family protein yeast Rqt2 (human ASCC3), a ubiquitin-binding protein yeast Rqt3, (human ASCC2), and Rqt4 (human TRIP4). The human complex has an additional component protein ASCC1 and can act as a transcriptional coactivator by interacting with transcription factors such as NF-kappa B.
Identifier: GO:0180022
Synonyms: activating signal cointegrator 1 complex; ASC-1 complex; RQT complex
Parent terms: is a protein-containing complex
Aspect: cellular component
Evidence codes: IBA biological aspect of ancestor; IEA electronic annotation

Genes annotated directly (3):
- ASCC2 (activating signal cointegrator 1 complex subunit 2): part of, IEA
- ASCC3 (activating signal cointegrator 1 complex subunit 3): part of, IEA
- TRIP4 (thyroid hormone receptor interactor 4): part of, IEA; IBA
